Glycochenodeoxycholic acid 3-glucuronide
Homo sapiens, Harmonizome dataset HMDB Metabolites of Enzymes

Link: http://www.hmdb.ca/metabolites/HMDB02579
Set type: metabolite
Association: protein-metabolite associations by manual literature curation
Measurement: association by literature curation

Genes (18):
- UGT2B4 (UDP glucuronosyltransferase family 2 member B4)
- UGT2A3 (UDP glucuronosyltransferase family 2 member A3)
- UGT2B7 (UDP glucuronosyltransferase family 2 member B7)
- UGT2B17 (UDP glucuronosyltransferase family 2 member B17)
- UGT1A1 (UDP glucuronosyltransferase family 1 member A1)
- UGT2B11 (UDP glucuronosyltransferase family 2 member B11)
- UGT1A10 (UDP glucuronosyltransferase family 1 member A10)
- UGT1A6 (UDP glucuronosyltransferase family 1 member A6)
- UGT1A3 (UDP glucuronosyltransferase family 1 member A3)
- UGT2A1 (UDP glucuronosyltransferase family 2 member A1 complex locus)
- GUSB (glucuronidase beta)
- UGT1A7 (UDP glucuronosyltransferase family 1 member A7)
- UGT1A9 (UDP glucuronosyltransferase family 1 member A9)
- UGT2B15 (UDP glucuronosyltransferase family 2 member B15)
- UGT1A4 (UDP glucuronosyltransferase family 1 member A4)
- UGT2B28 (UDP glucuronosyltransferase family 2 member B28)
- UGT1A5 (UDP glucuronosyltransferase family 1 member A5)
- UGT1A8 (UDP glucuronosyltransferase family 1 member A8)
